microRNA set: calcium-dependent cell-cell adhesion via plasma membrane cell adhesion molecules (GO:0016339)
Species: Mus musculus
Database: miEAA, GO Annotations indirect mature

microRNAs (75):
- mmu-miR-125b-5p
- mmu-miR-466d-5p
- mmu-miR-340-5p
- mmu-miR-129-2-3p
- mmu-miR-297b-5p
- mmu-miR-1195
- mmu-miR-876-5p
- mmu-miR-709
- mmu-miR-7b-5p
- mmu-miR-15a-5p
- mmu-miR-669n
- mmu-miR-1897-5p
- mmu-miR-466l-3p
- mmu-miR-758-3p
- mmu-miR-212-3p
- mmu-miR-221-3p
- mmu-miR-17-5p
- mmu-miR-128-3p
- mmu-miR-122-5p
- mmu-miR-1960
- mmu-miR-546
- mmu-miR-804
- mmu-miR-10b-5p
- mmu-miR-3089-5p
- mmu-miR-759
- mmu-miR-3065-5p
- mmu-miR-466i-5p
- mmu-miR-222-3p
- mmu-miR-1928
- mmu-miR-297c-5p
- mmu-miR-30e-5p
- mmu-miR-466k
- mmu-miR-495-3p
- mmu-miR-1199-5p
- mmu-miR-5135
- mmu-miR-362-5p
- mmu-miR-450b-5p
- mmu-miR-141-3p
- mmu-miR-129-1-3p
- mmu-miR-1904
- mmu-miR-1192
- mmu-miR-10a-5p
- mmu-miR-875-3p
- mmu-miR-9-5p
- mmu-miR-3572-3p
- mmu-miR-302c-3p
- mmu-miR-129-5p
- mmu-miR-1927
- mmu-miR-706
- mmu-miR-3103-3p
- mmu-miR-124-5p
- mmu-miR-298-5p
- mmu-miR-26a-5p
- mmu-miR-190a-5p
- mmu-miR-3064-5p
- mmu-miR-3112-5p
- mmu-miR-376c-3p
- mmu-miR-544-3p
- mmu-miR-3082-5p
- mmu-miR-139-5p
- mmu-miR-124-3p
- mmu-miR-665-3p
- mmu-miR-466l-5p
- mmu-miR-574-5p
- mmu-miR-339-5p
- mmu-miR-5101
- mmu-miR-132-3p
- mmu-miR-3085-3p
- mmu-miR-669b-5p
- mmu-miR-136-5p
- mmu-miR-425-5p
- mmu-miR-1896
- mmu-miR-297a-5p
- mmu-miR-3102-3p
- mmu-miR-592-5p
